Set: AC220vssh86
Species: Homo sapiens
Database: Enrichr library Enrichr Users Contributed Lists 2020
Set type: gene lists contributed by users
Resource: https://maayanlab.cloud/Enrichr

Genes (238):
ALDH4A1 RPS15 TREM1 IFIT2 PPP1CB SMC3 RPL18 MBOAT1 SNAPC1 NCOA7 SGTB PYGO2 NUCB2 WDR82 RPS6KA4 CASP9 IP6K1 ZNF408 LACTB2 GOT1 WBP4 MAP2K3 ZNF722 C3AR1 DUSP10
USP20 ZNF506 ISOC2 LMO4 RPS28 TRIM14 SCAMP4 SKIL KATNAL1 MAP1LC3B2 ADD1 ZNF735 SLC38A1 GPD2 ADI1 TRPS1 SKA2 BAP1 COL8A2 SYT11 PEX16 RPS14 SPTBN1 CTDSP2 RAB8B
SLC16A6 SOX4 MICAL1 ZNF91 GRAMD4 TSPYL1 NXN TRIM35 ZNF679 ARPC1B VLDLR TMEM87B FRA10AC1 BRF1 ABI2 ESRRA RIN2 HECTD3 RSAD1 AMBRA1 KCNE5 PSIP1 ABCB10 ZNF486 ARHGEF18
DZIP3 PKD2 ABHD15 RPL13A NAB1 TOB2 PELI1 RPUSD4 CCSAP IPMK MCEMP1 OSBPL5 TAB1 NUMA1 FGFR1 IFIT3 ELOVL5 BTF3L4 TPD52 SHKBP1 MAP3K11 UBA52 EOMES TMEM203 AGA
SLC46A1 NAT9 SIDT2 DHRSX TNKS OGFRL1 ZZEF1 UBFD1 BTG1 DDX60 ACOT9 ADAM9 RPS18 RCN1 SLC35C1 POLDIP3 ZNF107 NBEAL1 ZNF729 HORMAD1 SCAP ZC3H12C STK39 ABCD1 SMCR8
MOGS LYRM1 RAD9B CDC27 WDR6 PPP1R15A ARHGAP1 UFSP2 OASL SLC31A1 AREL1 REPIN1 MFN2 ASB13 IVD TAF5L YEATS4 DUSP4 ATF3 RPL3 CDIP1 LMO7 TRMT61A OPTN TANK
OAS3 SPAG1 RRAGD ITGB1 RDX ETS1 ARF3 MON1A IFT81 AP4E1 KIAA0930 SEMA3A NFYB FRMD8P1 CEP57 SLC25A24 LZTS2 TOLLIP BTBD2 GOLT1B ZNF618 B3GNT8 TUFT1 OSBPL8 ULBP3
WDR46 STK11 SIRT2 CEBPG PRKCQ FBXL18 VPS18 BEST1 SH3BP5L WBP1L ITPK1 ALDH1A3 FCER1A GAS6 SYPL1 DGCR2 NT5DC1 SUSD1 OPN3 ORC3 SLC38A12 EFNB1 ULBP1 ULBP2 STAG2
ADAM17 DGAT1 MXD1 CBX5 PRMT7 UBL7 ZNF208 ERLIN2 STARD3 SERPINA1 ERGIC3 MIEN1 RPS21 CSGALNACT2 TSPYL6 RPS19 WWC2 TPRN STAT6 UXS1 DYNLRB1 TSHZ3 SND1 TOX2 MAP1LC3B
DBNL ADA FNIP2 ZNF99 RB1 SLC16A9 FRMD8 CLIC4 NEDD4 MYD88 TNFAIP8 PLIN2 TBC1D9B
